microRNA set: protein catabolic process
Species: Homo sapiens
Database: miEAA, miRPathDB GO Biological process mature

microRNAs (44):
- hsa-miR-376a-5p
- hsa-miR-6800-5p
- hsa-miR-30c-5p
- hsa-miR-92a-3p
- hsa-miR-331-3p
- hsa-miR-186-5p
- hsa-miR-155-5p
- hsa-miR-543
- hsa-let-7b-5p
- hsa-miR-4700-5p
- hsa-miR-17-5p
- hsa-miR-26a-5p
- hsa-miR-103a-3p
- hsa-miR-221-3p
- hsa-miR-199a-5p
- hsa-miR-200a-3p
- hsa-miR-497-5p
- hsa-miR-6838-5p
- hsa-miR-744-5p
- hsa-miR-615-3p
- hsa-miR-148a-3p
- hsa-miR-27b-3p
- hsa-miR-8089
- hsa-miR-30a-5p
- hsa-miR-16-5p
- hsa-miR-106b-5p
- hsa-miR-4667-5p
- hsa-miR-21-5p
- hsa-miR-424-5p
- hsa-miR-18a-5p
- hsa-miR-877-5p
- hsa-miR-484
- hsa-miR-625-3p
- hsa-miR-141-3p
- hsa-miR-15b-5p
- hsa-miR-93-5p
- hsa-miR-34a-5p
- hsa-miR-183-5p
- hsa-miR-503-5p
- hsa-miR-27a-3p
- hsa-miR-195-5p
- hsa-miR-200c-3p
- hsa-miR-15a-5p
- hsa-miR-100-5p
